Organism: Homo sapiens
Source: Enrichr
Each entry lists genes read from a pathway figure of a published paper.

## PMC5992512 F2
Genes: SMAD5, BMP2, SMAD1, CDK1, LSS, BMPR1A, BMPR1B

## PMC5992820 F1
Genes: IRS1, ERBB2, ERBB3, TSC2, TSC1, PDK1, IGF1R

## PMC6855007 F10
Genes: BAD, ATM, BID, EGFR, ATR

## PMC5993488 F2b
Genes: IRF1, ERAP2, TAP2, PSME1, CIITA, TAPBP, JAK2

## PMC5993950 F2
Genes: ELF2, RHEB, RPS6, PTEN, EEF2, PDK1

## PMC4440819 F7
Genes: TGFB1, SMAD3, SMAD2, ACTA2, FN1, FGF2

## PMC5994774 F5
Genes: TTI1, MLST8, PTEN, GRB2, DEPTOR, MTOR

## PMC5995146 F2
Genes: GAK, PINK1, GBA1, LRRK2, FBXO7, VPS35, SNCA

## PMC2933389 F9
Genes: RHEB, MLST8, TSC2, TSC1, MTOR

## PMC6136097 F1
Genes: IDH1, H3-3A, MGMT, IDH2, H3-3B, PTEN, MMUT

## PMC5996891 F5
Genes: PSMA4, PSMA2, PSMA3, PSMB1, PSMB2, PSMA1

## PMC5407862 F1
Genes: HGF, PTEN, MET, MAPK1, BRAF, MTOR, GAS6, EGFR

## PMC5997150 F2
Genes: ZEB1, EPB41L5, EGF, HGF, RAC1, LPA, ARF6

## PMC5997832 F1
Genes: XBP1, RTCB, TXNIP, BCL2, BAX, BID

## PMC5998742 F1
Genes: MYD88, TRAF6, IRF3, IRAK1, TRAF3, IRAK4, TLR4

## PMC5999604 F4
Genes: YAP1, GSK3B, CNOT1, RPS3, GLI2

## PMC6287140 F4
Genes: TLR2, MYD88, SRC, IL6, SYK, TLR4

## PMC5999788 F2
Genes: HDAC5, SRC, PKD1, CD36, HDAC7

## PMC6000455 F1
Genes: EGF, IRS1, RHEB, PTEN, IGF1, TSC2, TSC1, PDK1

## PMC6001073 F5
Genes: GALT, GAL, SLC35A2, B4GALT1, GALE, UGP2, LALBA

## PMC6001654 F1
Genes: VDR, GSK3B, MAPK3, CD44, DKK4

## PMC6001756 F1
Genes: TF, SRC, TRF, ERBB2, MYC, EGFR

## PMC4008226 F8
Genes: CXCL12, LRP1, CXCR4, CD47, ICAM1

## PMC6002979 F2
Genes: TRAF6, LTA, MTOR, TLR4, RELB

## PMC6003041 F3
Genes: ACADVL, COX15, NANOG, COX6A2, ECHS1, ACADS

## PMC6003041 F4
Genes: ACLY, EGF, FASN, CDK1, KRAS, EGFR, FGFR3

## PMC6003401 F6
Genes: MYD88, TRAF6, TIRAP, TRAF3, TLR4, TLR3

## PMC3236216 F5
Genes: CXCL10, IL33, AIM2, POLL, IRF7

## PMC6004386 F1
Genes: MYD88, TRAF6, S100A9, TLR4, S100A8

## PMC6005692 F11
Genes: APC, CAT, TEF, LRP6, LRP5

## PMC6005849 F4a
Genes: CYLD, SYK, FHL2, CTSK, IFNG, MITF, TNF, GRB2

## PMC6007953 F1
Genes: XIAP, TRADD, FADD, NOD2, TNF, TRAF2

## PMC6008129 F1
Genes: STAT3, TRPC3, UCP2, HIF1A, SOD2

## PMC7056575 F1
Genes: GSK3B, BAD, PLP2, PTEN, TSC2, TSC1, PDK1

## PMC4609654 F1
Genes: RNF43, WNT10B, GSK3B, APC, WNT1, WNT2

## PMC6008657 F3
Genes: ULK1, MTOR, ATG5, ATG13, ATG12

## PMC6554024 F5
Genes: STAT1, STAT2, IRF9, TYK2, JAK1

## PMC6009660 F2
Genes: ARF4, SND1, CCR1, ZFP1, ARF6

## PMC6009840 F1
Genes: GPX1, ASS1, LDHA, FASN, ASL, GLS, PDK1

## PMC6009972 F11
Genes: WNT3A, ALB, CDH1, WNT5A, CDC42


Collection: PFOCR Pathways 2023
